Organism: Drosophila melanogaster
Source: FlyEnrichr library GO Biological Process GeneRIF Predicted zscore
Set type: genes predicted for the term from their co-expression with genes already linked to it

Genes (91):
Acsl Adh Aldh Amph anchor Apoltp Arr2 b bdl betaTub97EF Cds CG17919 comt Cow cry Csas speck Desat1 Dif DNaseII dsb e eas Efr Eno
Fbxl4 Gba1b Ggamma1 Gk1 glob1 Gpdh1 gzl HDAC6 Idgf4 if inaD Iris Irk2 List Loxl2 Lpin ltl mAcon1 Mlp84B modSP mxt Ncc69 nec Nep3 Nep4
Nha2 ninaB ninaC ninaE norpA nSyb nwk Oda Pcyt2 Pdfr Pdh PGRP-LC Pink1 PKD Pph13 pug repo retinin RFeSP Rh5 Rim2 Sesn Shal slgA SPE
Spn42Dd stmA t tau Tg tn Tps1 Treh trp tsl unc-104 up v wat wkd wupA

Set: beta-alanine biosynthetic process (GO:0019483)
